Penicillium digitatum PHI26: curated Gene Ontology annotations
Source: UniProt-GOA
Evidence codes: ISS sequence or structural similarity

nucleus (cellular component, GO:0005634)
- brlA (C2H2 type master regulator of conidiophore development brlA): located in, ISS
- abaA (Conidiophore development regulator abaA): located in, ISS
